MRPL2
Homo sapiens, Harmonizome dataset Pathway Commons Protein-Protein Interactions

mitochondrial ribosomal protein L2. Mammalian mitochondrial ribosomal proteins are encoded by nuclear genes and help in protein synthesis within the mitochondrion. Mitochondrial ribosomes (mitoribosomes) consist of a small 28S subunit and a large 39S subunit. They have an estimated 75% protein to rRNA composition compared to prokaryotic ribosomes, where this ratio is reversed. Another difference between mammalian mitoribosomes and prokaryotic ribosomes is that the latter contain a 5S rRNA. Among different species, the proteins comprising the mitoribosome differ greatly in sequence, and sometimes in biochemical properties, which prevents easy recognition by sequence homology. This gene encodes a 39S subunit protein that belongs to the EcoL2 ribosomal protein family. A pseudogene corresponding to this gene is found on chromosome 12q. Alternative splicing results in multiple transcript variants encoding distinct isoforms. [provided by RefSeq, Jul 2014] (NCBI Entrez Gene Database, 51069)

Link: http://www.ncbi.nlm.nih.gov/gene/51069
Set type: interacting protein
Association: protein-protein associations from low-throughput or high-throughput protein-protein interaction data
Measurement: association by data aggregation

Genes (270):
HSD17B10, HNRNPDL, MOGS, ATP5PD, MRPS28, HNRNPC, NME4, DDX17, SUPV3L1, DDX5, CPT2, TARS2, HSPA1B, MRPS34, HNRNPA0, CUL3, HSPA9, MRPS30, PGAM5, MRPL47, MRPL13, MRPL28, DLD, RPS18, RPS15,
PHB2, APC2, FASTKD2, ATP5F1A, MTG1, DHX30, MRPL44, MRPL20, MRPL24, MRPL4, POLRMT, MRPL39, MRPL48, IMMT, SLIRP, ABCB7, MALSU1, MRPS22, APLF, HSPD1, MTIF2, TEFM, SLC25A18, THNSL1, NGRN,
MRRF, PUS1, HNRNPL, TRMT10C, ERAL1, MRPL14, VDAC3, MRPL51, OAT, CHCHD2P9, MRPL53, MRPL50, PRDX4, MRPL46, RPS29, UBC, SERPINH1, SLC25A13, MRM3, TRIM63, GADD45GIP1, MRPL43, ISCA1, RPUSD3, NSUN4,
RPS8, MMAB, MRPL55, MRPS5, ERLIN2, YBX1, FUBP1, ACOT9, MBL2, FBL, SLC25A1, PTCD3, UQCRC1, NDUFAF3, SHMT2, MRPL21, MRPL32, ATP5PB, MRM1, COX4I1, RPS4X, ALDH1B1, SLC25A4, MRPL23, LRPPRC,
SFXN1, ATP5MG, MRPS15, NDUFV1, MRPS6, MRPL11, MRPS14, PABPC3, AASS, NOA1, MRPL37, CMTM4, VARS2, MRPL9, MRPS18B, TOP1, SLC25A12, KARS1, SMURF2, MRPS18A, MRPS24, MRPL40, NDUFS2, TFAM, NONO,
MCAT, MMUT, IGF2BP2, GRPEL1, MRPS2, TRUB2, VDAC1, RPS23, MRPS21, ECH1, GLUD1, PHB1, MRPS27, PTCD1, DAP3, MRPL15, RPS11, EIF3C, MRPS25, MRPL19, MRPS23, ALDH18A1, TWNK, NIPSNAP1, YME1L1,
METTL17, HK1, LETM1, YARS2, ATP5F1B, MOV10, PMPCB, MRPL58, MRPL54, AARS2, RALYL, ETFA, RPUSD4, FARS2, ATAD3B, SLC25A11, HNRNPU, SUCLG1, HDHD5, HNRNPR, HADHB, IGF2BP1, PDK3, CLPX, UQCRC2,
CHCHD2, COQ8A, ACAD9, CHCHD1, FASTKD1, MRPL22, MRPL41, NDUFS1, GTPBP10, DBT, NDUFA13, AFG3L2, ATP5F1C, RBFA, DNAJA3, NDUFS8, PCCB, ATAD3A, MRPL16, PYCR2, RIBC2, MRPS26, AIFM1, POLDIP2, ILF2,
HNF4A, MRPL17, SDHA, MRPL10, SSBP1, MCCC2, MTRES1, ME2, SRP14, MRPS16, MRPL18, STOML2, SLC25A3, MRPS35, SYNCRIP, RPS7, PARS2, OXA1L, PNPT1, C1QBP, FLAD1, MRPL1, TFB1M, HADHA, ACADVL,
UQCRFS1, MRPL49, RCC1L, SLC25A10, MRPL12, GLDC, ALDH2, DDX28, SARS2, MCU, MRPS10, MRPL38, HARS2, AGK, MRPS31, MRPL3, MRPS11, MRPL27, NDUFS3, PRDX5, TMLHE, RARS2, GRSF1, MRPS9, TIMM21,
HNRNPCL1, SUCLG2, SLC25A6, PUSL1, TUFM, ALDH1L2, SLC25A5, SUCLA2, PRORP, RPS24, ECI1, MTPAP, MRPS7, LONP1, AP2M1, RALY, PABPC1, NDUFA9, PMPCA, MRPS17
